Organism: Homo sapiens
Source: Gene Ontology annotations
Aspect: biological process
Evidence codes: IBA biological aspect of ancestor; IEA electronic annotation; IMP mutant phenotype; ISS sequence or structural similarity; NAS non-traceable author statement

Genes annotated directly (8):
- CAMK2A (calcium/calmodulin dependent protein kinase II alpha): involved in, IMP PMID:29100089
- CAMK2B (calcium/calmodulin dependent protein kinase II beta): involved in, IMP PMID:29100089
- CTNNA2 (catenin alpha 2): involved in, IMP PMID:30013181
- KIF26A (kinesin family member 26A): involved in, IMP PMID:36228617; IBA
- NSMF: involved in, IEA
- RELN (reelin): involved in, NAS PMID:28887403
- ULK4 (unc-51 like kinase 4): acts upstream of or within, IMP PMID:24284070
- VRK1 (VRK serine/threonine kinase 1): involved in, ISS (occurs in cerebral cortex); IEA

Genes annotated directly: involved in, ISS (4):
- CUL5 (cullin 5)
- GPR161 (G protein-coupled receptor 161)
- RNF7 (ring finger protein 7)
- SOCS7 (suppressor of cytokine signaling 7)

Genes annotated directly: involved in, ISS; IEA (5):
IGSF10 NTNG1 NTNG2 PHACTR1 PLXNB2

Complexes and other annotated entities (1):
- Reelin complex: involved in, NAS PMID:28887403

Further genes annotated to more specific terms (21):
ADAT2, ADGRG1, ARHGEF2, COL3A1, CX3CL1, DAB2IP, FLNA, KIF20B, MDK, NEXMIF, NIPBL, PLAA, RAPGEF2, SEMA6A, SHTN1, SRGAP2, SRGAP2C, TBC1D24, TNN, WDR62, ZNF609

GO term: regulation of neuron migration
Any process that modulates the frequency, rate or extent of neuron migration.
Identifier: GO:2001222
Synonyms: regulation of neuron chemotaxis; regulation of neuronal migration
Parent terms: is a regulation of cell migration
Regulates: regulates neuron migration
Child terms with annotated genes: regulation of motor neuron migration (1); negative regulation of neuron migration (6); positive regulation of neuron migration (17)
